Late Endosome Lumen (GO:0031906)
Homo sapiens, Enrichr library GO Cellular Component 2026

Set type: genes annotated to a Gene Ontology cellular component
Resource: http://www.geneontology.org/

Genes (9):
SFTPB NAPSA PGA4 PGA5 PGA3 CTSH IL12A IL12B SFTPC
